microRNA set: Kctd1
Species: Mus musculus
Database: miEAA, miRTarBase mature

microRNAs (4):
mmu-miR-33-5p mmu-miR-340-5p mmu-miR-343 mmu-miR-3473c
